microRNA set: GO0030667 secretory granule membrane
Species: Homo sapiens
Database: miEAA, miRWalk GO mature

microRNAs (19):
hsa-miR-16-5p, hsa-miR-155-5p, hsa-let-7e-5p, hsa-miR-193b-3p, hsa-miR-26b-5p, hsa-miR-17-5p, hsa-miR-200c-3p, hsa-miR-615-3p, hsa-miR-7-5p, hsa-miR-215-5p, hsa-miR-1-3p, hsa-miR-335-5p, hsa-miR-192-5p, hsa-miR-124-3p, hsa-miR-361-5p, hsa-let-7b-5p, hsa-miR-133a-3p, hsa-miR-34a-5p, hsa-miR-30a-5p
